Hypsarrhythmia
Homo sapiens, Enrichr library DisGeNET

Set type: genes associated with a disease
Resource: https://www.disgenet.org

Genes (50):
- ABCC8 (ATP binding cassette subfamily C member 8)
- ALG13 (ALG13 UDP-N-acetylglucosaminyltransferase subunit)
- ALG2 (ALG2 alpha-1,3/1,6-mannosyltransferase)
- ALG3 (ALG3 alpha-1,3- mannosyltransferase)
- ARFGEF2 (ARF guanine nucleotide exchange factor 2)
- ARX (aristaless related homeobox)
- ASNS (asparagine synthetase (glutamine-hydrolyzing))
- CCDC88A (coiled-coil and HOOK domain protein 88A)
- CDKL5 (cyclin dependent kinase like 5)
- CRH (corticotropin releasing hormone)
- DOCK7 (dedicator of cytokinesis 7)
- DOLK (dolichol kinase)
- EEF1A2 (eukaryotic translation elongation factor 1 alpha 2)
- ERMARD (ER membrane associated RNA degradation)
- FGF12 (fibroblast growth factor 12)
- GABRB1 (gamma-aminobutyric acid type A receptor subunit beta1)
- GCK (glucokinase)
- GLYCTK (glycerate kinase)
- GNAO1 (G protein subunit alpha o1)
- GRIN2B (glutamate ionotropic receptor NMDA type subunit 2B)
- GRIN2D (glutamate ionotropic receptor NMDA type subunit 2D)
- GUF1 (GTP binding elongation factor GUF1)
- HCFC1 (host cell factor C1)
- HSD17B4 (hydroxysteroid 17-beta dehydrogenase 4)
- IER3IP1 (immediate early response 3 interacting protein 1)
- INS (insulin)
- KCNB1 (potassium voltage-gated channel subfamily B member 1)
- KCNJ11 (potassium inwardly rectifying channel subfamily J member 11)
- KIF1A (kinesin family member 1A)
- MED17 (mediator complex subunit 17)
- MFF (mitochondrial fission factor)
- NTRK2 (neurotrophic receptor tyrosine kinase 2)
- PDX1 (pancreatic and duodenal homeobox 1)
- PHGDH (phosphoglycerate dehydrogenase)
- PIGA (phosphatidylinositol glycan anchor biosynthesis class A)
- PIGW (phosphatidylinositol glycan anchor biosynthesis class W)
- PLCB1 (phospholipase C beta 1)
- POMC (proopiomelanocortin)
- ROGDI (rogdi atypical leucine zipper)
- SCN2A (sodium voltage-gated channel alpha subunit 2)
- SETBP1 (SET binding protein 1)
- SIK1 (salt inducible kinase 1)
- SLC35A2 (solute carrier family 35 member A2)
- SPTAN1 (spectrin alpha, non-erythrocytic 1)
- ST3GAL3 (ST3 beta-galactoside alpha-2,3-sialyltransferase 3)
- STXBP1 (syntaxin binding protein 1)
- TSC1 (TSC complex subunit 1)
- TSC2 (TSC complex subunit 2)
- UPB1 (beta-ureidopropionase 1)
- ZNHIT3 (zinc finger HIT-type containing 3)
